SUN5 (Homo sapiens): relations recorded in MSigDB transcription factor motif sets

SUN5 has its expression controlled by DBP; ESRRA; FOXA1; TEF.